# positive regulation of autophagosome size

Organism: Saccharomyces cerevisiae S288C
Source: Gene Ontology annotations
Aspect: biological process
Evidence codes: IMP mutant phenotype

Any process that increases autophagosome size.

Genes annotated directly (1):
- ATG17 (protein kinase regulatory subunit ATG17): involved in, IMP PMID:18077553

Identifier: GO:0045772
Synonyms: positive regulation of autophagic vacuole size; up regulation of autophagic vacuole size; up-regulation of autophagic vacuole size; upregulation of autophagic vacuole size
Parent terms: is a regulation of autophagosome size
